Set: 17700529-Table1
Species: Homo sapiens
Database: Harmonizome dataset GeneSigDB Published Gene Signatures
Study: PMID:17700529
Link: http://genesigdb.org/genesigdb/signaturedetail.jsp?signatureId=17700529-Table1
Set type: PubMedID
Association: gene-PubMedID associations by PubMedID of publication reporting gene signature
Measurement: association by data aggregation

Genes (24):
- BUB1 (BUB1 mitotic checkpoint serine/threonine kinase)
- CCNA2 (cyclin A2)
- CDC20 (cell division cycle 20)
- CXCL12 (C-X-C motif chemokine ligand 12)
- CYP1A1 (cytochrome P450 family 1 subfamily A member 1)
- EFNB2 (ephrin B2)
- ERBB2 (erb-b2 receptor tyrosine kinase 2)
- HMGB2 (high mobility group box 2)
- HSPB8 (heat shock protein family B (small) member 8)
- IGFBP4 (insulin like growth factor binding protein 4)
- IL20 (interleukin 20)
- ITPK1 (inositol-tetrakisphosphate 1-kinase)
- PKIB (cAMP-dependent protein kinase inhibitor beta)
- PPM1E (protein phosphatase, Mg2+/Mn2+ dependent 1E)
- RNASEH2A (ribonuclease H2 subunit A)
- SIAH2 (siah E3 ubiquitin protein ligase 2)
- SLC7A5 (solute carrier family 7 member 5)
- TFF1 (trefoil factor 1)
- THBS1 (thrombospondin 1)
- TP53INP1 (tumor protein p53 inducible nuclear protein 1)
- TPD52L1 (TPD52 like 1)
- UBE2S (ubiquitin conjugating enzyme E2 S)
- UGT2B17 (UDP glucuronosyltransferase family 2 member B17)
- ZFP36L2 (ZFP36 like 2 zinc finger CCCH-type)
